Organism: Homo sapiens
Source: Harmonizome dataset HPO Gene-Disease Associations
Set type: phenotype
Association: gene-phenotype associations by mapping disease genes to disease phenotypes
Measurement: association by data aggregation

Genes (494):
AASS, ABCA12, ABCA4, ABCD3, ABHD12, ABHD5, ACTB, ADAMTS10, ADAMTS17, ADAMTS18, ADAMTSL4, ADGRV1, AGA, AGK, AIPL1, AIRE, AKT1, ALDH18A1, ALG2, ALG8, ALMS1, ALX3, AMER1, AP1S1, ARHGAP31,
ARID1A, ARID1B, ARL2BP, ARL6, ARSL, ARVCF, ASPH, ATOH7, ATP8A2, B3GALNT2, B3GALT6, B3GLCT, B3GNT1, B4GALNT1, B9D1, B9D2, BAZ1B, BBS1, BBS10, BBS12, BBS2, BBS4, BBS5, BBS7, BBS9,
BCOR, BCS1L, BDNF, BEST1, BFSP1, BFSP2, BMP4, BRCA2, BRIP1, BUB1, BUB1B, BUB3, C12orf57, C4A, CA4, CA8, CASK, CAV1, CBS, CC2D2A, CDH23, CDHR1, CEP164, CEP290, CEP57,
CERKL, CFAP418, CHMP4B, CHRDL1, CIB2, CISD2, CLIP2, CLRN1, CNBP, CNGA1, CNGB1, CNGB3, COL11A1, COL18A1, COL1A1, COL2A1, COL4A1, COL4A3, COL4A4, COL4A5, COL5A1, COL5A2, COL7A1, COMT, CPT2,
CRB1, CREBBP, CRPPA, CRX, CRYAA, CRYAB, CRYBA1, CRYBA2, CRYBA4, CRYBB1, CRYBB2, CRYBB3, CRYGB, CRYGC, CRYGD, CRYGS, CTC1, CTDP1, CYP1B1, CYP27A1, DHCR7, DHDDS, DKC1, DMPK, DOCK6,
DPAGT1, DSG4, DYNC2H1, DYNC2I1, DYNC2I2, EBP, ELN, ELP4, EOGT, EPG5, EPHA2, ERCC1, ERCC2, ERCC3, ERCC4, ERCC5, ERCC6, ERCC8, ESCO2, ETFA, ETFB, ETFDH, EYS, FAM111A, FAM111B,
FAM161A, FANCA, FANCB, FANCC, FANCD2, FANCE, FANCF, FANCG, FANCI, FANCL, FANCM, FBN1, FBN2, FBXL4, FGF3, FGF5, FH, FIG4, FKRP, FKTN, FLNB, FOXC1, FOXC2, FOXE3, FSCN2,
FTL, FZD4, GABRD, GALK1, GALT, GBA2, GCM2, GDF6, GFER, GJA1, GJA3, GJA8, GJB3, GJB4, GJB6, GLA, GMPPB, GNAS, GNPAT, GP1BB, GTF2H5, GTF2I, GTF2IRD1, GUCA1B, GUCY2D,
HARS1, HBB, HCCS, HDAC8, HDAC9, HIRA, HLA-B, HMX1, HSF4, HSPG2, HYCC1, IDH3B, IFT27, IFT80, IKBKG, IL10, IL12RB2, IL23R, IMPDH1, IMPG2, INPP5E, INVS, IQCB1, ITM2B, JAG1,
JAM3, KANSL1, KCNAB2, KCNJ13, KCTD1, KIF11, KIF1B, KIZ, KLHL7, KLLN, KRT16, KRT17, KRT6A, KRT6B, KRT71, KRT74, KRT81, KRT83, KRT86, LAMB2, LARGE1, LCA5, LIG4, LIMK1, LIPH,
LMNA, LMX1B, LPAR6, LRAT, LRP2, LRP4, LRP5, LTBP2, LZTFL1, MAF, MAK, MBTPS2, MEFV, MERTK, MKKS, MKS1, MOCS1, MOCS2, MT-CO1, MT-CO2, MT-CO3, MT-ND1, MT-ND4, MT-ND5, MT-ND6,
MT-TE, MT-TF, MT-TH, MT-TK, MT-TL1, MT-TQ, MT-TS1, MT-TS2, MT-TW, MTAP, MVK, MYH9, MYO7A, NAA10, NAGA, NDP, NEK2, NEU1, NF2, NHP2, NHS, NIPBL, NMNAT1, NOD2, NOP10,
NOTCH1, NOTCH2, NPHP1, NPHP3, NPHP4, NR2E3, NRL, NSUN2, OAT, OCLN, OCRL, OFD1, OPA3, OTX2, P3H2, PAH, PALB2, PAX2, PAX6, PCARE, PCDH15, PDE6A, PDE6B, PDE6G, PDZD7,
PEX1, PEX10, PEX11B, PEX12, PEX13, PEX14, PEX16, PEX19, PEX2, PEX26, PEX3, PEX5, PEX6, PEX7, PHF6, PHGDH, PHYH, PIK3CA, PIK3R1, PITX2, PITX3, PLCG2, PLOD3, POLG, POLR1C,
POLR1D, POMGNT1, POMGNT2, POMK, POMT1, POMT2, PORCN, PQBP1, PRCD, PRDM16, PROM1, PRPF3, PRPF31, PRPF4, PRPF6, PRPF8, PRPH2, PSAT1, PTCH1, PTCH2, PTEN, PTH, PTH1R, PTPN22, PXDN,
RAB18, RAB3GAP1, RAB3GAP2, RAB40AL, RAD21, RAD51C, RB1, RBP3, RBPJ, RD3, RDH12, RECQL4, RET, RFC2, RGR, RHO, RLBP1, ROM1, RP1, RP2, RP9, RPE65, RPGR, RPGRIP1, RPGRIP1L,
RPS6KA3, RS1, RTEL1, RXYLT1, SAG, SALL1, SALL4, SC5D, SDCCAG8, SDHB, SDHC, SDHD, SEC23A, SEMA4A, SIL1, SIX6, SKI, SLC16A12, SLC25A4, SLC33A1, SLC4A4, SLC7A14, SLX4, SMAD4, SMARCA4,
SMARCB1, SMARCE1, SMC1A, SMC3, SNRNP200, SOX11, SPATA7, SRD5A3, STAT4, SUFU, SUMF1, SUOX, TAP1, TAP2, TAPBP, TBC1D20, TBC1D24, TBL2, TBX1, TCOF1, TCTN2, TDRD7, TERC, TERT, TFAP2A,
TGFB2, TGFBI, TINF2, TLR4, TMEM216, TMEM231, TMEM67, TMEM70, TOPORS, TRAPPC11, TREX1, TRIM32, TRPV4, TTC8, TUB, TUBG1, TUBGCP6, TULP1, TWNK, UFD1, USB1, USH1C, USH1G, USH2A, VCAN,
VHL, VIM, VLDLR, VPS13A, VSX2, WDPCP, WDR19, WDR35, WDR81, WFS1, WHRN, WNT3, WRAP53, WRN, WT1, YAP1, ZBTB20, ZNF335, ZNF513

Set: abnormality of the lens
Link: http://compbio.charite.de/hpoweb/showterm?id=HP:0000517
